mitochondrial ribonuclease P complex
Dictyostelium discoideum, Gene Ontology annotations

A ribonuclease P complex located in the mitochondrion of a eukaryotic cell, where it catalyzes the 5' endonucleolytic cleavage of precursor tRNAs to yield mature tRNAs. The subunit composition of mitochondrial ribonuclease P complexes varies between species. The complex contains a single RNA molecule and a single protein molecule in yeast (PMID:12045094), but comprises three proteins and lacks an RNA component in humans.

Identifier: GO:0030678
Synonyms: mitochondrial RNase P complex
Parent terms: is a ribonuclease P complex; is a mitochondrial protein-containing complex
Aspect: cellular component
Evidence codes: IBA biological aspect of ancestor

Genes annotated directly (1):
- DDB_G0288027 (hypothetical protein): part of, IBA
